Organism: Caenorhabditis elegans
Source: WormEnrichr library Coexpression Predicted GO Biological Process 2018
Set type: genes predicted for the term from their co-expression with genes already linked to it

Genes (181):
aat-5, abts-3, ace-2, acy-1, acy-3, aex-3, apa-2, apl-1, asd-2, atgp-1, avr-14, B0198.3, bar-1, bicd-1, bug-1, C17H11.6, C24A8.6, camt-1, cca-1, ccb-1, ccch-1, cdk-14, cdka-1, ceh-18, cfi-1,
che-12, che-3, ckk-1, ckr-2, clip-1, clp-4, cpna-5, daf-3, daf-5, deb-1, dep-1, dgk-1, dlk-1, dop-5, dsh-1, dyc-1, dyn-1, dys-1, egl-10, egl-15, egl-19, egl-2, egl-30, egl-44, egl-8,
exc-5, exc-7, F10E7.9, F21D12.3, F43B10.1, F54D1.6, fbxl-1, feh-1, fos-1, frm-3, ftt-2, gar-2, gar-3, gbb-1, gid-2, gpa-7, gpb-1, gpcp-1, hda-4, hif-1, hlb-1, hlh-11, hlh-30, ida-1, iff-2,
ikb-1, ist-1, jmjd-3.1, jnk-1, jph-1, kcc-2, kin-1, kin-2, kin-20, kin-29, kin-36, klc-2, kpc-1, ldb-1, let-756, lgc-39, lin-14, lin-2, lin-59, lrch-1, M03C11.1, madd-2, marc-5, mef-2, mgl-2,
mig-10, mlk-1, mrp-1, ncr-1, ncx-4, nhr-3, nlg-1, olrn-1, pde-1, pde-4, pdfr-1, plc-1, plx-2, pry-1, ptl-1, ptp-3, qui-1, ras-1, rbf-1, rei-2, rfip-1, rgs-1, rpm-1, rrc-1, sad-1,
saeg-1, sek-1, sem-4, set-30, shn-1, slo-1, sma-9, snf-11, soc-2, stn-1, sup-12, sup-37, svh-5, syd-1, syg-1, syx-2, tag-180, tax-6, tmc-1, toca-1, tom-1, tpa-1, trk-1, twk-8, uig-1,
unc-10, unc-103, unc-104, unc-13, unc-14, unc-16, unc-18, unc-2, unc-36, unc-41, unc-43, unc-44, unc-49, unc-51, unc-53, unc-64, unc-7, unc-70, unc-73, unc-79, unc-80, unc-82, unc-83, unc-9, unc-96,
vab-3, vhp-1, zag-1, ZC190.4, zfh-2, zfp-1

Gene set: MAPK cascade (GO:0000165)
